GeneRIF Biological Term Annotations
Organism: Homo sapiens
Source: Harmonizome
Statements describing functions of genes distilled from biomedical publications

morris: F8, MAOA
obscurin: ANK1, KCTD6, MYBPC3, OBSCN, OBSL1, RHOQ
hypoalphalipoproteinemia: ABCA1, APOA1, CRP, GBA1, LCAT
  An decreased concentration of high-density lipoprotein cholesterol in the blood. (Human Phenotype Ontology, HP_0003233)
hypermetropia: HGF, RARA
p0022: APOC1, BRCA1, CYP2E1, GNB3, GSTM1
latex: FLG, IL18, VWF
  A milky usually white fluid that is produced by cells of various seed plants (as of the milkweed, spurge, and poppy families) and is the source of rubber, gutta-percha, chicle, and balata. (BRENDA Tissue and Enzyme Source Ontology, BTO_0000710)
e47e12: PAX4, TCF3
karpas: DPP4, MMP14, VCAN
ossifying: GNAS, HMMR, NEWENTRY, PHF1
k48: HSP90AA1, USP2
rimmed: FKRP, GNE, SOD2, TARDBP, VCP
hindbrain: GNRH1, GRIN3A, LHX4, ROBO3, SNCA, ZIC1
  The posterior of the three primary divisions of the developing vertebrate brain or the corresponding part of the adult brain that includes the cerebellum, the medulla oblongata, and in mammals the pons and that controls autonomic functions and equilibrium. (BRENDA Tissue and Enzyme Source Ontology, BTO_0000672)
leptospirosis: FN1, IL10, IL6, TNF, TNFRSF1A
  A primary bacterial infectious disease that involves systemic infection, has_material_basis_in Leptospira, which is transmitted_by contact with water, food, or soil containing urine from the infected animals. The infection has_symptom jaundice, has_symptom chills, has_symptom fever, has_symptom muscle pain, and has_symptom hepatomegaly. (Human Disease Ontology, DOID_2297)
dyschromatosis: ABCB6, ADA, ADAR
sec6: CTNNA1, EXOC3
pix1: POC1A, POC1B
capital: ACE, CRP, OXT
mmhg: ACE, AGT, HMOX1, IL10, MAPK8IP3, TRPC3
bloodcsf: ARG1, CTF1
cirrosis: IL1B, IL6, TNF
p11a: CD68, PSMB1
mir103a3p: GPRC5A, MIR103A1, MIR103A2, MIR29A, MIR30B
sst4: SSTR2, SSTR4, SSTR5
s375: CDC25B, CDK8, E2F1, MAPK14, MAPKAPK2
phe272: BRAT1, BRCA1
dextrose: CD44, ICAM1
branchiootorenal: EYA1, SIX1, SIX5
kiaa1731: ALMS1, C10orf90, CEP295
fibromyxoma: APOD, MME
chorioretinopathy: CFH, IL17A, KIF11, KIR2DS2
